# calcium-induced calcium release activity

Organism: Bos taurus
Source: Gene Ontology annotations
Aspect: molecular function
Evidence codes: IEA electronic annotation

Enables transmembrane transfer of calcium ions from an intracellular store to the cytosol on induction by increased calcium concentration.

Genes annotated directly (2):
- RYR2 (ryanodine receptor 2): enables, IEA
- RYR1 (ryanodine receptor 1): enables, IEA

Further genes annotated to more specific terms (1):
- RYR3 (ryanodine receptor 3)

Identifier: GO:0048763
Parent terms: is a intracellularly gated calcium channel activity
Child terms with annotated genes: ryanodine-sensitive calcium-release channel activity (3)
